Organism: Homo sapiens
Source: miEAA, miRTarBase mature

microRNAs (1):
hsa-miR-484

microRNA set: GTF2H4
